# Charcot-Marie-Tooth disease axonal type 2N

Organism: Saccharomyces cerevisiae S288C
Source: Alliance of Genome Resources disease annotations
Evidence codes: IEA electronic annotation

A Charcot-Marie-Tooth disease type 2 that has material basis in heterozygous mutation in the AARS gene on chromosome 16q21.

Associated genes (1):
- ALA1 (alanine--tRNA ligase): implicated via orthology, IEA based on AARS1 (Hsa)

Identifier: DOID:0110177
Synonyms: autosomal dominant Charcot-Marie-Tooth disease type 2N; axonal Charcot-Marie-Tooth disease, autosomal dominant, type 2N; axonal Charcot-Marie-Tooth neuropathy, type 2N; CMT2N
Parent terms: is a Charcot-Marie-Tooth disease type 2; is a autosomal dominant disease
